lateral valvula cerebelli
Danio rerio, ZFIN single-gene phenotypes, by affected structure or process

Lateral division of the valvula cerebelli.

Identifier: ZFA:0000532
Synonyms: lateral division; valvula cerebelli, pars lateralis
Parent terms: is a anatomical entity; is a multi-tissue structure; part of valvula cerebelli
Aspect: zebrafish anatomy

Genes whose perturbation gives this phenotype (1):
- ankk1 (ankyrin repeat and kinase domain containing 1): (decreased distribution) ankk1<qm3/qm3> (TU) ZDB-PUB-220226-24
